# Dopamine Neuron Skin Human

Organism: Homo sapiens
Source: Enrichr library CellMarker 2024
Set type: marker genes of a cell type
Resource: http://bio-bigdata.hrbmu.edu.cn/CellMarker/

Genes (22):
- CCK (cholecystokinin)
- DDC (dopa decarboxylase)
- DRD1 (dopamine receptor D1)
- DRD2 (dopamine receptor D2)
- EN1 (engrailed homeobox 1)
- EN2 (engrailed homeobox 2)
- FOXA1 (forkhead box A1)
- FOXA2 (forkhead box A2)
- KCNJ6 (potassium inwardly rectifying channel subfamily J member 6)
- LMX1A (LIM homeobox transcription factor 1 alpha)
- LMX1B (LIM homeobox transcription factor 1 beta)
- MSX1 (msh homeobox 1)
- NR4A2 (nuclear receptor subfamily 4 group A member 2)
- OTX2 (orthodenticle homeobox 2)
- PITX3 (paired like homeodomain 3)
- SLC18A1 (solute carrier family 18 member A1)
- SLC18A2 (solute carrier family 18 member A2)
- SLC6A3 (solute carrier family 6 member 3)
- SOX1 (SRY-box transcription factor 1)
- SOX2 (SRY-box transcription factor 2)
- SOX6 (SRY-box transcription factor 6)
- TH (tyrosine hydroxylase)
